Organism: Homo sapiens
Source: Rat Genome Database Pathway Ontology annotations
Evidence codes: TAS traceable author statement

Genes annotated directly (8):
- ACO1 (aconitase 1): TAS PMID:25661197
- NCOA4 (nuclear receptor coactivator 4): TAS PMID:25661197; TAS PMID:26725301
- FBXL5 (F-box and leucine rich repeat protein 5): TAS PMID:25661197
- IREB2 (iron responsive element binding protein 2): TAS PMID:25661197
- PCBP4 (poly(rC) binding protein 4): TAS PMID:25661197; TAS PMID:26725301
- PCBP2 (poly(rC) binding protein 2): TAS PMID:25661197; TAS PMID:26725301
- PCBP1 (poly(rC) binding protein 1): TAS PMID:25661197; TAS PMID:26725301
- PCBP3 (poly(rC) binding protein 3): TAS PMID:25661197; TAS PMID:26725301

Further genes annotated to more specific terms (54):
- ISCA1 (iron-sulfur cluster assembly 1)
- FDXR (ferredoxin reductase)
- SLC11A2 (solute carrier family 11 member 2)
- FDX1 (ferredoxin 1)
- UROS (uroporphyrinogen III synthase)
- CYBRD1 (cytochrome b reductase 1)
- FTMT (ferritin mitochondrial)
- NUBPL (NUBP iron-sulfur cluster assembly factor, mitochondrial)
- IBA57 (iron-sulfur cluster assembly factor IBA57)
- TFRC (transferrin receptor)
- CIAPIN1 (cytokine induced apoptosis inhibitor 1)
- STEAP3 (STEAP3 metalloreductase)
- CIAO3 (cytosolic iron-sulfur assembly component 3)
- ISCU (iron-sulfur cluster assembly enzyme)
- GFER (growth factor, augmenter of liver regeneration)
- NUBP1 (NUBP iron-sulfur cluster assembly factor 1, cytosolic)
- HSCB (HscB mitochondrial iron-sulfur cluster cochaperone)
- CIAO2B (cytosolic iron-sulfur assembly component 2B)
- CIAO1 (cytosolic iron-sulfur assembly component 1)
- FDX2 (ferredoxin 2)
- FECH (ferrochelatase)
- ALAS1 (5'-aminolevulinate synthase 1)
- CP (ceruloplasmin)
- TSPO (translocator protein)
- HMBS (hydroxymethylbilane synthase)
- PRNP (prion protein (Kanno blood group))
- HAMP (hepcidin antimicrobial peptide)
- SLC25A28 (solute carrier family 25 member 28)
- ALAS2 (5'-aminolevulinate synthase 2)
- ALAD (aminolevulinate dehydratase)
- NUBP2 (NUBP iron-sulfur cluster assembly factor 2, cytosolic)
- CIAO2A (cytosolic iron-sulfur assembly component 2A)
- SLC25A37 (solute carrier family 25 member 37)
- PPOX (protoporphyrinogen oxidase)
- UROD (uroporphyrinogen decarboxylase)
- HSPA9 (heat shock protein family A (Hsp70) member 9)
- MMS19 (MMS19 cytosolic iron-sulfur assembly component)
- SLC39A14 (solute carrier family 39 member 14)
- HEPH (hephaestin)
- ISCA2 (iron-sulfur cluster assembly 2)
- BOLA3 (bolA family member 3)
- NFS1 (NFS1 cysteine desulfurase)
- ABCB7 (ATP binding cassette subfamily B member 7)
- FTL (ferritin light chain)
- TF (transferrin)
- SLC40A1 (solute carrier family 40 member 1)
- LYRM4 (LYR motif containing 4)
- FTH1 (ferritin heavy chain 1)
- CPOX (coproporphyrinogen oxidase)
- GLRX5 (glutaredoxin 5)
- SLC25A38 (solute carrier family 25 member 38)
- NDOR1 (NADPH dependent diflavin oxidoreductase 1)
- NFU1 (NFU1 iron-sulfur cluster scaffold)
- SLC39A8 (solute carrier family 39 member 8)

Pathway: iron homeostasis pathway
Those pathways involved in the proper balance of iron levels, uptake and transport, utilization and storage as needed by cells, tissues and organs. Iron is essential for many life processes but its reactivity makes it potentially dangerous.
Identifier: PW:0000590
Parent terms: is a metal homeostasis pathway
Child terms with annotated genes: iron transport pathway (14); iron storage pathway (5); iron utilization pathway (37)
